Organism: Canis lupus familiaris
Source: Gene Ontology annotations
Aspect: biological process
Evidence codes: IBA biological aspect of ancestor; IEA electronic annotation

Genes annotated directly (1):
- POLD3 (DNA polymerase delta 3, accessory subunit): involved in, IBA; IEA

GO term: DNA synthesis involved in UV-damage excision repair
Any DNA synthesis that is involved in UV-damage excision repair.
Identifier: GO:1904161
Synonyms: DNA synthesis involved in UV-damaged DNA endonuclease-dependent excision repair; DNA synthesis involved in UVDE-dependent excision repair; DNA synthesis involved in UVER
Parent terms: is a DNA synthesis involved in DNA repair; part of UV-damage excision repair
